Organism: Homo sapiens
Source: miEAA, miRPathDB GO Biological process mature

microRNAs (7):
hsa-miR-184, hsa-miR-191-5p, hsa-miR-199a-5p, hsa-miR-22-3p, hsa-miR-27a-3p, hsa-miR-33a-5p, hsa-miR-451a

microRNA set: carboxylic acid transport
